Organism: Danio rerio
Source: FishEnrichr library GO Biological Process 2018
Set type: genes annotated to a Gene Ontology biological process

Genes (51):
- csad (cysteine sulfinic acid decarboxylase)
- elovl5 (ELOVL fatty acid elongase 5)
- hacd2 (3-hydroxyacyl-CoA dehydratase 2)
- mttp (microsomal triglyceride transfer protein)
- elovl6 (ELOVL fatty acid elongase 6)
- tyw3 (tRNA-yW synthesizing protein 3 homolog (S. cerevisiae))
- elovl4a (ELOVL fatty acid elongase 4a)
- sgms1b (sphingomyelin synthase 1b)
- tfr1b (transferrin receptor 1b)
- cps1 (carbamoyl-phosphate synthase 1, mitochondrial)
- mocs3 (molybdenum cofactor synthesis 3)
- slc25a38b (solute carrier family 25 member 38b)
- sgms1a (sphingomyelin synthase 1a)
- samd8a (sterile alpha motif domain containing 8a)
- rps19 (ribosomal protein S19)
- mocs2 (molybdenum cofactor synthesis 2)
- epoa (erythropoietin a)
- mbip (MAP3K12 binding inhibitory protein 1)
- snx3 (sorting nexin 3)
- tyw5 (tRNA-yW synthesizing protein 5)
- slc11a2 (solute carrier family 11 member 2)
- gphna (gephyrin a)
- elovl2 (ELOVL fatty acid elongase 2)
- ass1 (argininosuccinate synthase 1)
- elovl7a (ELOVL fatty acid elongase 7a)
- elovl1a (ELOVL fatty acid elongase 1a)
- elovl6l (ELOVL family member 6, elongation of long chain fatty acids like)
- elovl8a (ELOVL fatty acid elongase 8a)
- slc25a38a (solute carrier family 25 member 38a)
- bdh2 (3-hydroxybutyrate dehydrogenase 2)
- hacd1 (3-hydroxyacyl-CoA dehydratase 1)
- epob (erythropoietin b)
- elovl8b (ELOVL fatty acid elongase 8b)
- sgms2b (sphingomyelin synthase 2b)
- cpox (coproporphyrinogen oxidase)
- cad (carbamoyl-phosphate synthetase 2, aspartate transcarbamylase, and dihydroorotase)
- kdsr (3-ketodihydrosphingosine reductase)
- alas2 (5'-aminolevulinate synthase 2)
- rpl11 (ribosomal protein L11)
- pemt (phosphatidylethanolamine N-methyltransferase)
- si:ch73-41h24
- elovl4b (ELOVL fatty acid elongase 4b)
- tfa (transferrin-a)
- tyw2 (tRNA wybutosine-synthesizing protein 2)
- slc40a1 (solute carrier family 40 member 1)
- tfr1a (transferrin receptor 1a)
- sgms2a (sphingomyelin synthase 2a)
- th (tyrosine hydroxylase)
- hacd3 (3-hydroxyacyl-CoA dehydratase 3)
- gphnb (gephyrin b)
- elovl1b (ELOVL fatty acid elongase 1b)

Set: organonitrogen compound biosynthetic process (GO:1901566)
